RAB36 (Homo sapiens): relations recorded in curated interaction databases

RAB36 interacts with HSF2BP (IntAct/BioGRID) [PMID 32296183]; RABGAP1L (BioGRID) [PMID 16923123].